positive regulation of skeletal muscle cell proliferation
Rattus norvegicus, Gene Ontology annotations

Any process that activates or increases the frequency, rate or extent of skeletal muscle cell proliferation.

Identifier: GO:0014858
Parent terms: is a positive regulation of cell population proliferation; is a regulation of skeletal muscle cell proliferation
Regulates: positively regulates skeletal muscle cell proliferation
Child terms with annotated genes: positive regulation of skeletal muscle satellite cell proliferation (2)
Aspect: biological process
Evidence codes: IMP mutant phenotype; ISO sequence orthology

Genes annotated directly (3):
- Selenon (selenoprotein N): acts upstream of or within, ISO
- Shh (sonic hedgehog signaling molecule): acts upstream of or within, ISO
- Sirt1 (sirtuin 1): involved in, IMP PMID:18922599

Further genes annotated to more specific terms (2):
Jak2, Stat3
